Organism: Homo sapiens
Source: ChEA3 tissue library, other lower GI
Content: genes co-expressed with the factor in samples of this tissue

Co-expressed genes (300):
LRFN5, GUCY1A2, ESR1, TCF4, PDS5B, SLC5A3, AL137164.1, RPL9P16, FREM1, SESN3, CGNL1, TUT4, CNTN1, SEMA3E, NRCAM, AC005588.2, ABCD2, PAM, NDNF, ANO4, RP11-712B9.6, RP1-127B20.4, RP11-81B10.2, RP11-317B17.4, AC003989.3,
RP11-350G24.2, PALLD, CTC-447K7.1, RP11-819M15.1, CAPS2, AL138479.3, TTC3, HMCN1, KCNIP4, ATRX, AC104058.1, VPS13B, RP11-556G22.1, VWA8, PTEN, HYDIN2, TRPS1, AC002400.1, CDH11, MAP3K1, SPIN1, HSPA8P15, SFRP1, OR52B6, NREP,
ITPR2, DEFB108B, CTAGE14P, USP17L7, RNF138P1, ATM, PLEKHA5, PRDM5, ADAMTS19, RP11-220I1.4, PRDX3P4, RP11-351O1.4, TP53BP1, AC109631.1, HIGD1AP16, RP11-801G16.2, DNAH14, RP11-780M14.1, LECT2, PGR, RPL23AP50, AC004945.1, RP11-379F4.1, TMEM14EP, BNIP3P10,
RP11-487E1.2, PHB1P2, TET2, MMP16, RP11-467I20.4, GABRR3, PRH2, CTB-51E13.1, RP11-432B6.1, EPHA5, DDHD1, ZNF638, GTF2F2P1, MAPK6P3, SHOC1, CACNA1D, OR13D3P, RP11-522B15.6, RP11-484L7.2, USP34, CCDC169, TRDMT1, ATXN1, AC104304.4, AP004289.1,
ZNF254, ALMS1, PRICKLE2, RP11-373N22.4, SLFN5, LRP6, CTTNBP2, BPTF, NF1, PCM1, MATR3, ZNF37A, CCDC172, TAS2R30, TIGD1, PABPC4L, WFDC12, AC073657.1, RP11-691F15.1, KIF21A, RP11-40B20.1, RP11-301M17.2, ZNF594, TOP2B, COG5,
GLIPR1L1, KMT2C, ZPBP2, TAS2R64P, FBXO15, COX6CP16, ZNF43, CYP46A1, FGF1, FZD3, ZPBP, AC000367.1, QSER1, TPRXL, ZNF280D, INTU, PUS7L, KIAA0825, RP13-93L13.1, RP11-775J23.2, FOCAD, XRCC2, RP11-72B4.2, ZNF81, NOPCHAP1,
TECRL, RP3-389A20.5, TSHR, MAP1LC3BP1, AC124312.1, RPS29P2, TAS2R13, PSMD10P1, CCDC14, CPLANE1, RP11-506H20.2, UNC5C, THADA, ENO1P2, TPR, BPIFA3, GPR137C, TAS2R15P, ADAM28, NANOGP5, GPRASP1, RP11-749H20.3, ASB4, RNF152, TRAPPC3L,
GCLC, MACF1, ATF7IP, CPED1, ZNF736, RAD51B, PRSS23, TASOR2, MRTFB, RP4-800M22.2, FTH1P25, NPAP1, NXNL2, FGF13, RP1-37M3.8, NKTR, RP11-508N12.3, PPP2R2C, RP11-1264N5.1, CLN5, PRKDC, PGBD2, GGNBP1, AL590762.10, SYNE1,
ZDHHC15, RP11-95J11.1, RP11-75A9.3, AC097721.1, EFHC1, ERCC6L2, RP11-453N18.1, CDH12P2, VCAN, TPM4P1, CBX5, INPP5F, UGGT2, LEF1, RFX3, SCB-64M4.1, RPEP1, ICE2, SLC1A2, MON2, RESF1, PRKD1, CACHD1, ATR, MAGI2,
RP11-539G18.1, ZMYM2, RP11-631M21.7, MMS22L, MGA, PTPN2P2, RP11-108A14.2, SHPRH, CFAP69, BNIP3P40, MTMR8, XXBAC-B562F10.11, RPEP4, CLDN20, BMPR1B, RP11-177N22.2, FAM111B, LHFPL5, CPN2, ARL4AP1, PIK3R3, ADAM32, RP11-568G11.4, TCF12, CTD-2554C21.2,
ZNF84, DYNAP, GOLGB1, ADNP, NUP160, RP11-631M6.3, ZBTB20, HNRNPR, PDHA1P1, GXYLT2, ABI2, RP11-157K17.5, RP1-130L23.1, RP11-86K22.1, DUTP7, HMGB1P41, LCLAT1, SRD5A1, TSBP1, NRIP1, BRWD1, PIAS2, CHML, PHIP, CFL1P1,
CH17-64J14.4, DGKH, FCRL5, FAM186B, MTND2P2, WFDC11, UBE2CP1, MTAP, CHCHD4P5, POLA1, SLFN12, SUPT20H, VWDE, RP11-689J19.1, RPS4XP5, TMC2, TAS2R3, PPP1R11P2, RP11-474L11.5, RP11-393I2.2, RP11-420A21.1, PTPN4, TEX35, RP11-576C12.1, SPRED1

Transcription factor: ZNF704 (zinc finger protein 704)
